ATOH7 (atonal bHLH transcription factor 7)
Homo sapiens, ChEA3, ARCHS4 co-expression library

Content: the 300 genes whose expression follows the factor's most closely across public RNA-seq samples

Co-expressed genes (300):
GADD45B, DMRT2, KRT18P16, ANKRD20A18P, POU4F2, TGIF2P1, RCC2P8, RORB, PHLDA2, GEMIN8P4, MAS1LP1, VSX2, BMS1P3, LBX2, PLK5, PCDHGA2, EFNA1, HOXC9, CEACAMP5, GEM, NBPF5P, HNF4GP1, CNTN2, FAM162B, CHEK2P2,
KRT18P28, OR7E91P, FKBPL, HOXA11, RAX, LGR4, AK8, ILDR2, SNAI1, ZNF581, DCST1, PAX6, USP9YP11, TVP23BP1, ZDHHC11B, OR56A5, TSPY25P, RASD1, SLC17A4, IGLVIV-66-1, CHRNB3, SOCS3, RGS16, IFITM10, IGHV8-51-1,
FOXS1, SNRPGP16, AKR1C8, FOXN4, SP7, BORCS6, MT1M, TBCC, CLVS2, SIX6, SORCS1, INA, SRD5A1P1, HOXC10, POU6F2, UGT1A7, MAB21L1, TMTC2, NTSR2, CRMP1, BCAS2P2, SLCO1B1, RPS3AP44, MT1A, SORCS2,
STMN4, TMEM95, MANBAL, ISLR2, CADM1, PIP5K1B, PCDHA11, KBTBD6, KRTAP9-7, DPYSL5, TPT1P13, TEKT2, USP9YP9, FRG1EP, AIFM3, OLFM1, TSPY24P, SYT4, BTBD8, SAMD8, ELL2P1, CHRNA3, CNKSR2, MOB3B, ANGPT2,
CDH20, PTCD2, TMEM169, APOH, SYT10, IGLON5, IMPDH1P10, APOM, ID3, HK2P1, NKAIN1, ARHGAP39, ADGRG4, ANG, GABRB1, RTN1, PRPH, PDE1A, AMIGO3, KCNS2, ELAVL4, CRB1, SLC25A20, FGG, NREP,
SP4, DTX4, SYT7, RBM4B, DCAF4L1, EMC9, APLNR, TMEM256P1, EPB41L4B, CELF3, ADAM11, LIPC, ZFP36, DIRC1, OR4L1, ELAVL2, DLC1, LRFN5, DLX6, FXYD1, RUFY2, ZNF608, TUBB2A, INTS4P1, RELN,
BLOC1S2P1, GRIP2, BNIP3P31, GLIPR1L1, ID1, GPR6, DUS4L, PCBP2P1, ADCY1, AVPR1A, PANK1, TENM4, CHRNA7, FXYD6, PTPRD, LY6H, CPNE4, RING1, ZNF577, PCBP4, TMEM98, PRRT3, KNG1, NELL2, SERINC1,
ANK2, XKR7, CPT1C, ROBO2, OR4C46, CHST3, WASF1, SUGP1, MAGED4B, MYADML, SLC6A1, KBTBD7, NEUROD4, MASP2, SLITRK5, GSTM5, FNTAP2, RBKS, PCDHB14, TUBB2B, IER5L, SNTG2, BEX1, CADM3, ZDHHC1,
SLC12A5, TNF, HNRNPA3P3, SEPTIN3, CTNNA2, NECAB1, MLLT11, DACH1, CDK5R1, MCEE, ANGPTL3, NCAM1, GARS1P1, RGS8, NSG1, MARCKSL1, FBXL13, JUNB, CHRNB2, HNRNPDL, AGBL3, YWHAQ, ACSM5, TRIM69, ADAMTS10,
EBF3, PPP1R42, ADD2, RTN3, HSPA12A, GPR4, TLCD1, NR2E1, ATP6V0A1, PGAP4, PLGLB1, NRCAM, AMPH, KIF1B, AKNAD1, JMJD8, SYCP2L, ADRA2A, MAB21L2, PNMA2, CENPP, NPM1P11, ADH1A, NAP1L5, CDH9,
RCOR2, RAB6B, KCNC2, ZNF728, TAGLN3, UCHL1, ATP6V1G2, EPHA5, REEP2, GPR137, PODXL2, TLN1, PFN2, PRKCZ, CCDC102B, GUCY1B1, PTPRO, ACMSD, PRODH2, RIMS3, RHBDL3, FUNDC2P3, TUBB, GYS2, CALB2,
CRACD, GABBR1, NIM1K, ENC1, CCDC127, NMNAT1P5, SERPINI1, ATXN7L3B, KALRN, SPACA9, MED9, DAPL1, TNFSF14, SAT2, PNMA1, RND1, CYTH3, MT1P3, MACROH2A2, RGS7, RAB26, GPR156, IQGAP1, KRABD2, CSRNP3
